Phenotype: ventral anterior lateral line nerve
Species: Danio rerio
Database: ZFIN single-gene phenotypes, by affected structure or process
Description: Lateral line nerve that originates within the ventral anterior lateral line ganglion and innervates the mandibular and opercular neuromasts.
Identifier: ZFA:0001481
Synonyms: anteroventral lateral line nerve; ventral anterior lateral line nerves
Parent terms: is a lateral line nerve; part of anterior lateral line nerve
Aspect: zebrafish anatomy

Genes whose perturbation gives this phenotype (2):
- cdh6 (cadherin 6): (morphology) WT + MO3-cdh6 ZDB-PUB-110602-10
- neurog1 (neurogenin 1): (decreased size) WT + MO1-neurog1 ZDB-PUB-100223-53
